microRNA set: post-anal tail morphogenesis (GO:0036342)
Species: Mus musculus
Database: miEAA, GO Annotations indirect mature

microRNAs (41):
mmu-miR-3061-3p, mmu-miR-223-3p, mmu-miR-9-5p, mmu-miR-669c-3p, mmu-miR-297b-3p, mmu-miR-466n-3p, mmu-miR-466q, mmu-miR-466d-3p, mmu-miR-1191a, mmu-miR-467g, mmu-miR-26a-5p, mmu-miR-669m-3p, mmu-miR-466f-3p, mmu-miR-16-5p, mmu-miR-30e-5p, mmu-miR-1958, mmu-miR-7b-5p, mmu-miR-694, mmu-miR-377-3p, mmu-miR-669f-3p, mmu-miR-20a-5p, mmu-miR-34b-5p, mmu-miR-376c-3p, mmu-miR-146a-5p, mmu-miR-92a-3p,
mmu-miR-466a-3p, mmu-miR-1192, mmu-miR-495-3p, mmu-miR-323-3p, mmu-let-7b-5p, mmu-miR-27a-3p, mmu-miR-1948-3p, mmu-miR-203-3p, mmu-miR-15a-5p, mmu-miR-124-3p, mmu-miR-466e-3p, mmu-miR-329-3p, mmu-miR-183-5p, mmu-miR-362-3p, mmu-miR-19a-3p, mmu-miR-467f
